# fatty acid elongation, polyunsaturated fatty acid

Organism: Arabidopsis thaliana
Source: Gene Ontology annotations
Aspect: biological process
Evidence codes: IBA biological aspect of ancestor

Elongation of a fatty acid chain into which two or more C-C double bonds have been introduced.

Genes annotated directly: involved in, IBA (4):
HOS3-1, AT3G06470, AT1G75000, AT3G06460

Identifier: GO:0034626
Parent terms: is a fatty acid elongation, unsaturated fatty acid
